tRNA (guanine-N7)-methylation
Homo sapiens, Gene Ontology annotations

The process whereby a guanine in a tRNA is methylated at the N7 position of guanine.

Identifier: GO:0106004
Parent terms: is a tRNA methylation; is a RNA (guanine-N7)-methylation
Aspect: biological process
Evidence codes: IDA direct assay; IEA electronic annotation

Genes annotated directly (2):
- METTL1 (methyltransferase 1, tRNA methylguanosine): involved in, IDA PMID:36599982; IDA PMID:36599985; IDA PMID:37369656; IEA
- WDR4 (WDR4 tRNA N7-guanosine methyltransferase non-catalytic subunit): involved in, IDA PMID:36599982; IDA PMID:36599985; IDA PMID:37369656; IEA

Complexes and other annotated entities (1):
- METTL1 (methyltransferase 1, tRNA methylguanosine): involved in, IDA PMID:36599982; IDA PMID:36599985; IDA PMID:37369656; IEA
